Disease: dimethylglycine dehydrogenase deficiency
Species: Caenorhabditis elegans
Database: Alliance of Genome Resources disease annotations
Description: An amino acid metabolic disorder that is characterized by a fish-like odor, chronic fatigue, and increased level of the muscle form of creatine kinase in serum and that has material basis in homozygous mutation in the DMGDH gene on chromosome 5q14.
Identifier: DOID:0081446
Synonyms: DMG dehydrogenase deficiency; DMGDHD; DMGDH Deficiency; DMGDH-RELATED CONDITION
Parent terms: is a autosomal recessive disease; is a amino acid metabolic disorder
Evidence codes: IEA electronic annotation; ISO sequence orthology

Associated genes (1):
- Y37E3.17 (Dimethylglycine dehydrogenase, mitochondrial): implicated, ISO PMID:18652849 | implicated via orthology, IEA based on DMGDH (Hsa)
